Organism: Homo sapiens
Source: Orphanet rare diseases and associated genes

Associated genes (1):
- NANS (N-acetylneuraminate synthase): disease-causing germline mutation(s) (loss of function), PMID:27213289

Disease: NANS-CDG
Spondyloepimetaphyseal dysplasia, Geneviève type is a rare primary bone dysplasia characterized by severe developmental delay and skeletal dysplasia (including short stature, premature carpal ossification, platyspondyly, longitudinal metaphyseal striations, and small epiphyses), as well as moderate to severe intellectual disability and facial dysmorphism, including prominent forehead, mild synophrys, depressed nasal bridge, prominent bulbous nasal tip and full lips.
Identifier: ORPHA:168454
Parent terms: is a Spondyloepiphyseal dysplasia and spondyloepimetaphyseal dysplasia
